# hsa-miR-4687-3p

Organism: Homo sapiens
Source: Harmonizome dataset TargetScan Predicted Nonconserved microRNA Targets
Set type: microRNA
Association: target gene-microRNA associations predicted using nonconserved miRNA seed sequences
Measurement: association by computational motif search

Genes (395):
GLS2, VEGFC, KRTAP4-5, C8orf34, ZNF250, FREM3, MMRN1, CNTD1, MYOT, CYTIP, TEX15, PLAAT4, IDS, RBM24, DNAL1, LRRFIP2, UBE2D1, IQUB, NPR2, ADRA2C, MPV17L, SUMO2, ALPK2, ZNF79, ABCG2,
ZNF770, UBXN2B, CHST9, PLCZ1, VCPKMT, SCML4, CRTC3, PIGY, SUMO4, RPGRIP1L, ZNF582, ZNF546, NSA2, CCDC144A, NFATC1, TMEM132B, TRDMT1, TBC1D23, TOMM22, GABRA2, VEGFB, MYO19, CNOT6L, CXCL8, PLS3,
RNF149, ERV3-1, ANKRD26, RSPH3, PALLD, TUBGCP4, FCRL3, PLEK2, ZNF518A, FBXL17, TGFBR1, DEFB125, RASSF8, ERVFRD-1, RAD51B, DCLK3, SIGLEC5, C16orf95, COCH, RNF146, CDA, ACLY, TMEM181, AJAP1, PKD1L1,
ANKRD18A, PLPP4, C17orf100, DEDD2, STEAP1B, ABITRAM, RHOT1, KLF3, MLIP, METAP1, DSC2, GOLM1, RGS5, C22orf39, SEPTIN10, NFKBIA, KCNJ16, NEFH, UBALD2, HPSE2, SAP18, ASCL4, PPM1M, VWA5B1, NAB1,
PCDH11Y, CCL3L1, PCDH11X, ZMYND8, GPR132, KDM5A, ARSK, IRF1, CCL3L3, NEMP2, CDV3, FASTKD2, TMEM74, VPS4A, DYNC1LI2, MLX, GPLD1, GXYLT1, IKZF3, APTX, APLF, GAPT, DNAH5, PRKAA2, HTR5A,
SLC16A6, DHRS3, CHAT, MRPL18, PKIA, RPS24, SLC9A4, CD52, ALAD, ZFP90, MAP4, LRRFIP1, SLC25A16, KCNAB1, POLL, ZNF648, CSTPP1, PRR9, CNNM4, MANF, BACE2, DYNC2I1, MSRB2, SLC22A14, ST8SIA5,
NXNL2, PAH, F5, ZNF879, OGDHL, HAND2, TBC1D10A, SEPTIN2, SGTA, SLC25A21, TCFL5, LYPD5, MOXD1, RFPL4B, PPM1L, KCTD1, TDRKH, NAA11, TXNL4B, AP5M1, IL11, ERI2, MPHOSPH8, KAAG1, FNBP1L,
TMX4, HDAC9, ZNF526, TC2N, RPS6KA6, ASPA, RNLS, H2BC18, MFAP4, PCDH20, TLDC2, TRIM15, CYCS, CTNS, RPAIN, ZNF19, TLX1, CHST11, TTC33, TMEM154, EXOSC1, ZNF215, ELMO2, SPTBN5, BTBD18,
OAS2, LMO4, DNM1L, SAMD9L, TAMALIN, MYO3B, RRS1, FBXW8, SNX22, TRIM38, RDH11, EGFR, IL17RB, PTGFR, TIFA, ZNF773, MEGF11, ARSA, LRRTM3, UNC45B, RPS6KA1, CEP126, TECPR2, BRD4, GRM6,
OGFOD1, PABIR2, PKM, DKK2, PRKACG, LPCAT2, IGF2R, USP14, SNX21, SLC10A7, REXO4, MPIG6B, TNK1, ERBB3, KBTBD12, SIKE1, FAM120C, RPRD2, ARHGEF6, PIK3R6, AMPD3, SLC30A5, IL33R, OXCT1, RAG1,
SAMD4A, PCDH7, INA, BCL3, ARSD, KCNK13, RASSF2, TMPRSS3, HDAC4, TRIM52, MSANTD3, USP7, MEOX2, SEZ6, TRIM36, ICA1L, NRIP2, SOAT1, C1QTNF7, MXRA7, MTNAP1, ZNF365, PLPPR2, MCTP2, ROCK1,
PTEN, FAM133B, ZNF14, TOMM6, PEX14, CHRNB2, LMLN, SYNJ2BP, ARMH1, ADAT1, ADAT3, ATAD3C, PRELP, KIF24, CD109, AASS, PLPP6, KRT79, RALGPS2, SYVN1, ANGPTL7, RSF1, ZNF716, F2RL3, COPS8,
PTCD3, CAD, SYNPR, TSPAN17, KCTD15, ZNF410, SPAST, CABCOCO1, USP12, CRTAP, RHBDD2, SLC39A9, NEURL2, CHRFAM7A, PLXDC1, MITF, GOLGA1, LRP3, TMEM164, ZNF185, GPR107, PTDSS1, JDP2, B4GALT7, ZNF830,
CEACAM1, HCCS, PHF8, GK, AARS2, C14orf180, ZDBF2, ZNF76, ETNK1, ACACA, HMGA2, UBE2L3, EFCAB14, DSTN, KLHL2, DNAAF5, BCL2L14, ZNF578, PDP2, ASAH1, GTSE1, NDOR1, PARD3B, FLT4, CCR6,
DEPP1, GLIS1, PSME3IP1, TMEM81, TANC2, SIGLEC9, ZHX1, FAT3, NEDD9, SUCLG1, HERC5, NIN, PPP1R3F, PKN2, PSMB2, BIVM-ERCC5, RCBTB2, PFDN1, CELF1, UNC80, PLEKHA5, EBF3, ERCC5, RAB22A, SMIM24,
TBC1D15, RAF1, CDY1B, ATP2C1, SMAD2, RPS10, SNAI3, CDY1, YES1, MEA1, UMOD, MATR3, SIGLEC12, SETX, NAA50, FNIP1, BPHL, WBP1, APOBEC4, FAM3B

Link: http://www.targetscan.org/cgi-bin/targetscan/vert_70/targetscan.cgi?mirg=hsa-miR-4687-3p
